MAP kinase serine/threonine phosphatase activity
Rattus norvegicus, Gene Ontology annotations

Catalysis of the reaction: MAP kinase threonine phosphate + H2O = MAP kinase threonine + phosphate and MAP kinase serine phosphate + H2O = MAP kinase serine + phosphate.

Identifier: GO:1990439
Parent terms: is a protein serine/threonine phosphatase activity; is a MAP kinase phosphatase activity
Aspect: molecular function
Evidence codes: ISO sequence orthology; ISS sequence or structural similarity

Genes annotated directly (2):
- Dusp4 (dual specificity phosphatase 4): enables, ISS; ISO
- Ppa1 (inorganic pyrophosphatase 1): enables, ISO
